# response to estrogen

Organism: Homo sapiens
Source: Harmonizome dataset GO Biological Process Annotations 2023
Set type: biological process
Association: gene-biological process associations from curated gene annotations
Measurement: association by literature curation

Any process that results in a change in state or activity of a cell or an organism (in terms of movement, secretion, enzyme production, gene expression, etc.) as a result of stimulus by an estrogen, C18 steroid hormones that can stimulate the development of female sexual characteristics. (Gene Ontology, GO_0043627)

Genes (35):
RBBP5, GHRHR, ZNF366, SOX9, SERPINB9, AKR1B1, SFR1, BCAS3, ESR2, ARID5A, CITED2, KRT19, GATA3, CRHBP, EP300, TRIM24, CITED4, GHRL, ESR1, ASH2L, SFRP1, CD24, TRIM25, OCSTAMP, CAV1,
RARA, PELP1, SLC34A2, GSTM3, CYP27B1, WBP2, NCOA4, KMT2D, BRCA1, CITED1

Link: http://amigo.geneontology.org/amigo/term/GO_0043627
